Organism: Gallus gallus
Source: Gene Ontology annotations
Aspect: biological process
Evidence codes: IBA biological aspect of ancestor; IEA electronic annotation

Genes annotated directly (1):
- MAL (mal, T cell differentiation protein): involved in, IBA; IEA

GO term: protein insertion into plasma membrane
The process that results in the incorporation of a protein into a plasma membrane. Incorporation in this context means having some part or covalently attached group that is inserted into the the hydrophobic region of one or both bilayers.
Identifier: GO:0098737
Parent terms: is a protein insertion into membrane
